Organism: Mus musculus
Source: RegNetwork

Targets (2):
- Kat8 (K(lysine) acetyltransferase 8)
- Ar (androgen receptor)

Regulator: Th1l (negative elongation factor complex member C/D, Th1l)
